Organism: Homo sapiens
Source: MSigDB 2026.2.Hs, Human Phenotype Ontology

Members (17):
- ACVR2B (activin A receptor type 2B)
- CFC1 (cryptic, EGF-CFC family member 1)
- CIROP (ciliated left-right organizer metallopeptidase)
- CIROZ (ciliated left-right organizer protein containing ZP-N domains)
- CWC27 (CWC27 spliceosome associated cyclophilin)
- FADD (Fas associated via death domain)
- KDM6B (lysine demethylase 6B)
- LRPPRC (leucine rich pentatricopeptide repeat containing)
- MED25 (mediator complex subunit 25)
- NCAPG2 (non-SMC condensin II complex subunit G2)
- PRKACB (protein kinase cAMP-activated catalytic subunit beta)
- RNU5B-1 (RNA, U5B small nuclear 1)
- SLC29A3 (solute carrier family 29 member 3)
- SMAD2 (SMAD family member 2)
- TM2D3 (TM2 domain containing 3)
- UGGT1 (UDP-glucose glycoprotein glucosyltransferase 1)
- ZIC3 (Zic family zinc finger 3)

Set: HP_BILATERAL_SUPERIOR_VENA_CAVA
Bilateral superior vena cava. The presence of a left and a right superior vena cava. [PMID:18847480]
Exact source: HP:0033379
